Organism: Mus musculus
Source: Gene Ontology annotations
Aspect: biological process
Further genes annotated only to more specific terms: 606
Evidence codes: IDA direct assay; IEA electronic annotation; ISO sequence orthology; TAS traceable author statement

Genes annotated directly (4):
- Elmo1 (engulfment and cell motility 1): acts upstream of or within, IDA PMID:11595183
- Acap2 (ArfGAP with coiled-coil, ankyrin repeat and PH domains 2): acts upstream of or within, ISO
- Sele (selectin, endothelial cell): involved in, IEA; ISO
- Flnc (filamin C, gamma): acts upstream of or within, TAS PMID:8088838

Genes annotated directly: involved in, IEA (4):
- Myh14 (myosin, heavy polypeptide 14)
- Parva (parvin, alpha)
- Parvb (parvin, beta)
- Wipf1 (WAS/WASL interacting protein family, member 1)

GO term: actin filament-based process
Any cellular process that depends upon or alters the actin cytoskeleton, that part of the cytoskeleton comprising actin filaments and their associated proteins.
Identifier: GO:0030029
Parent terms: is a cellular process
Child terms with annotated genes: actin cytoskeleton organization (551); actin filament-based movement (94); actin filament severing (15); protein localization involved in acrosome reaction (1)
